Organism: Homo sapiens
Source: Harmonizome dataset ENCODE Transcription Factor Binding Site Profiles (part 3 of 3)
Set type: transcription factor binding site profile
Association: gene-transcription factor binding site profile associations by binding of transcription factor near transcription start site of gene in cell line
Measurement: transcription factor DNA-binding by ChIP-seq

Genes, continued:
RLIM, RMC1, RMDN3, RMI1, RMND1, RMND5B, RMP64, RMRP, RNASE4, RNASEH1, RNASEH2B, RNASEH2C, RNASET2, RND1, RNF10, RNF103, RNF11, RNF111, RNF113A, RNF114, RNF115, RNF123, RNF130, RNF138, RNF139,
RNF141, RNF144A, RNF146, RNF149, RNF151, RNF166, RNF167, RNF168, RNF169, RNF170, RNF181, RNF19A, RNF19B, RNF2, RNF213, RNF216, RNF216P1, RNF224, RNF26, RNF32, RNF32-DT, RNF34, RNF38, RNF4, RNF40,
RNF41, RNF43, RNF44, RNF5P1, RNF6, RNF7, RNF8, RNFT2, RNGTT, RNH1, RNMT, RNPEP, RNPEPL1, RNPS1, RNU11, RNU12, RNU4ATAC, RNU5D-1, RNU5E-1, RO60, ROCK2, ROGDI, ROM1, ROPN1L, RORC,
RP2, RP9P, RPAIN, RPAP1, RPAP2, RPAP3, RPF2, RPL10, RPL11, RPL12, RPL13, RPL13A, RPL13AP5, RPL14, RPL15, RPL17, RPL17-C18orf32, RPL18, RPL18A, RPL19, RPL21, RPL21P28, RPL21P44, RPL22, RPL22L1,
RPL23, RPL23A, RPL24, RPL26, RPL26L1, RPL27, RPL28, RPL29, RPL3, RPL30, RPL31, RPL32, RPL34, RPL35, RPL35A, RPL36, RPL36A, RPL36A-HNRNPH2, RPL36AL, RPL38, RPL39, RPL41, RPL5, RPL6, RPL7,
RPL7A, RPL7L1, RPL9, RPLP0, RPLP1, RPLP2, RPN1, RPN2, RPP14, RPP25L, RPP38, RPP38-DT, RPP40, RPPH1, RPRD1A, RPRD1B, RPRD2, RPS10, RPS10-NUDT3, RPS11, RPS13, RPS14, RPS15, RPS15A, RPS15AP10,
RPS16, RPS19, RPS19BP1, RPS2, RPS20, RPS23, RPS24, RPS25, RPS26, RPS27, RPS27A, RPS27L, RPS28, RPS29, RPS2P32, RPS3, RPS3A, RPS4X, RPS4Y1, RPS5, RPS6KA3, RPS6KB1, RPS6KL1, RPS7, RPS8,
RPS9, RPSA, RPTOR, RPUSD2, RPUSD3, RRAD, RRAGA, RRAS, RRBP1, RREB1, RRM1, RRM2, RRM2B, RRN3, RRN3P3, RRP12, RRP15, RRP1B, RRP36, RRP7BP, RRP8, RRP9, RSAD1, RSBN1, RSBN1L,
RSF1, RSKR, RSL1D1, RSL24D1, RSPH6A, RSPRY1, RSRC1, RSRC2, RSRP1, RTCB, RTEL1, RTEL1-TNFRSF6B, RTF1, RTF2, RTKN, RTL10, RTN3, RTN4, RTN4RL2, RTRAF, RTTN, RUFY1, RUSC1, RUSF1, RUVBL1,
RUVBL2, RWDD1, RWDD2A, RWDD2B, RWDD3, RWDD4, RXFP4, RXRA, S100A13, S100A14, S100P, S100PBP, SAC3D1, SACK1D, SACK1E, SACK1G, SACK1H, SAE1, SAFB, SAFB2, SAMD1, SAMD10, SAMD4A, SAMD8, SAMM50,
SANBR, SAP130, SAP18, SAP25, SAP30, SAP30BP, SAP30L, SAR1A, SAR1B, SARAF, SARDH, SARNP, SARS1, SARS2, SART1, SART3, SASH1, SAT2, SAV1, SAXO2, SBDS, SBDSP1, SBF1, SBF2, SC5D,
SCAF1, SCAF11, SCAF4, SCAF8, SCAMP1, SCAMP2, SCAMP3, SCAND1, SCAND2P, SCARB1, SCARF2, SCARNA11, SCARNA12, SCARNA13, SCARNA17, SCARNA18, SCARNA2, SCARNA22, SCARNA27, SCARNA4, SCARNA5, SCCPDH, SCD, SCFD1, SCG5,
SCLY, SCMH1, SCML1, SCN1B, SCN9A, SCO1, SCO2, SCRIB, SCRN1, SCRN3, SCT, SCYL2, SCYL3, SDAD1, SDC2, SDC4, SDCBP, SDCBP2, SDCCAG8, SDE2, SDF2, SDF2L1, SDF4, SDHAF1, SDHAF2,
SDHAF4, SDHAP3, SDHC, SDHD, SDR39U1, SEBOX, SEC11A, SEC11C, SEC13, SEC14L2, SEC14L5, SEC16A, SEC16B, SEC22A, SEC22B, SEC22C, SEC23A, SEC23B, SEC23IP, SEC24A, SEC24B, SEC24B-AS1, SEC24C, SEC24D, SEC31A,
SEC61A1, SEC61A2, SEC61B, SEC61G, SEC62, SEC63, SECISBP2, SECISBP2L, SEH1L, SEL1L, SELENBP1, SELENOF, SELENOH, SELENOI, SELENOK, SELENOP, SELENOS, SELENOT, SELENOW, SEM1, SEMA3B, SEMA3G, SEMA4C, SEMA4G, SEMA6C,
SEMA7A, SENP2, SENP5, SENP6, SEPHS2, SEPSECS, SEPTIN10, SEPTIN11, SEPTIN2, SEPTIN7, SEPTIN7P2, SEPTIN7P9, SEPTIN9, SERAC1, SERBP1, SERF2, SERF2-C15ORF63, SERGEF, SERHL2, SERINC1, SERINC3, SERINC4, SERINC5, SERP1, SERPINA10,
SERPINA11, SERPINA12, SERPINA3, SERPINA5, SERPINA6, SERPINB1, SERPINB8, SERPINB9, SERPINC1, SERPIND1, SERPINE1, SERPINF1, SERPINF2, SERPINH1, SERPINI1, SERTAD1, SERTAD2, SERTAD3, SESN1, SESN2, SESTD1, SETD1A, SETD3, SETD4, SETD5,
SETD9, SETDB1, SETDB2, SETMAR, SETX, SEZ6L2, SF1, SF3A1, SF3A2, SF3A3, SF3B1, SF3B2, SF3B3, SF3B4, SF3B5, SF3B6, SFN, SFPQ, SFR1, SFRP4, SFRP5, SFSWAP, SFT2D1, SFT2D3, SFXN1,
SFXN2, SFXN4, SFXN5, SGCE, SGF29, SGK2, SGK3, SGMS1, SGMS2, SGPP1, SGSM2, SGSM3, SGTA, SGTB, SH2B1, SH2B3, SH2D5, SH3BGRL2, SH3BGRL3, SH3BP1, SH3BP2, SH3D19, SH3GLB1, SH3RF1, SH3TC1,
SH3YL1, SHARPIN, SHB, SHC1, SHC3, SHF, SHISA4, SHLD2, SHMT2, SHOC2, SHPK, SHPRH, SHROOM1, SHTN1, SIAH1, SIAH2, SIDT2, SIGMAR1, SIK1, SIK3, SIKE1, SIN3A, SINHCAF, SIPA1, SIPA1L3,
SIRAL2, SIRT1, SIRT5, SIRT7, SIVA1, SIX4, SIX5, SKA1, SKA2, SKA3, SKAP2, SKIC3, SKIC8, SKIDA1, SKIL, SKP1, SKP2, SLAIN2, SLBP, SLC10A5, SLC10A7, SLC11A2, SLC12A2, SLC12A4, SLC12A6,
SLC12A7, SLC13A3, SLC13A5, SLC15A4, SLC16A1, SLC16A13, SLC16A3, SLC16A4, SLC16A6, SLC17A5, SLC17A9, SLC19A2, SLC1A4, SLC1A5, SLC20A1, SLC20A2, SLC22A1, SLC22A13, SLC22A20P, SLC22A3, SLC22A31, SLC22A4, SLC24A1, SLC25A1, SLC25A10,
SLC25A11, SLC25A13, SLC25A15, SLC25A16, SLC25A17, SLC25A21, SLC25A22, SLC25A28, SLC25A3, SLC25A32, SLC25A34, SLC25A36, SLC25A38, SLC25A4, SLC25A40, SLC25A42, SLC25A45, SLC25A46, SLC25A47, SLC25A5, SLC25A5-AS1, SLC25A51, SLC25A6, SLC26A1, SLC26A6,
SLC27A4, SLC28A1, SLC29A2, SLC2A1, SLC2A10, SLC2A11, SLC2A4RG, SLC2A8, SLC30A1, SLC30A5, SLC30A6, SLC30A7, SLC30A9, SLC31A1, SLC31A2, SLC33A1, SLC33A2, SLC35A2, SLC35A3, SLC35A5, SLC35B1, SLC35B3, SLC35B4, SLC35D1, SLC35D2,
SLC35E1, SLC35E3, SLC35F5, SLC35G2, SLC35G5, SLC35H1, SLC36A4, SLC37A3, SLC38A10, SLC38A12, SLC38A3, SLC38A6, SLC39A1, SLC39A10, SLC39A11, SLC39A14, SLC39A4, SLC39A5, SLC39A6, SLC39A9, SLC3A2, SLC45A2, SLC46A1, SLC49A3, SLC4A1AP,
SLC50A1, SLC52A1, SLC5A11, SLC5A2, SLC5A3, SLC5A6, SLC5A9, SLC60A2, SLC66A1, SLC67A1-AS, SLC67A2, SLC68A1, SLC6A13, SLC6A6, SLC6A8, SLC71A1, SLC75A1, SLC7A1, SLC7A11, SLC7A5, SLC7A5P1, SLC7A5P2, SLC7A6, SLC7A6OS, SLC9A1,
SLC9A3-OT1, SLC9A5, SLC9A8, SLC9B1, SLC9B2, SLC9D1, SLCO4C1, SLED1, SLF2, SLFN5, SLIRP, SLIRP-OT1, SLTM, SLU7, SLURP1, SLX4IP, SLX9, SMAD1, SMAD2, SMAD3, SMAD4, SMAD5, SMAD5-AS1, SMAD7, SMAD9,
SMAP1, SMAP2, SMARCA1, SMARCA2, SMARCA4, SMARCA5, SMARCAD1, SMARCB1, SMARCC1, SMC1A, SMC2, SMC3, SMC5, SMC6, SMCHD1, SMCR8, SMDT1, SMG1, SMG5, SMG6, SMG7, SMG7-AS1, SMG9, SMIM11, SMIM12,
SMIM13, SMIM14, SMIM15, SMIM19, SMIM20, SMIM26, SMIM29, SMIM7, SMNDC1, SMOC1, SMOX, SMPD2, SMPD4, SMPDL3A, SMTN, SMU1, SMURF1, SMURF2, SMYD2, SMYD5, SNAI1, SNAI3, SNAP23, SNAP29, SNAP47,
SNAPC1, SNAPC2, SNAPC3, SNAPC4, SNAPC5, SND1, SND1-IT1, SNF8, SNHG1, SNHG10, SNHG11, SNHG12, SNHG14, SNHG29, SNHG3, SNHG32, SNHG4, SNHG5, SNHG6, SNHG7, SNHG9, SNIP1, SNORA10, SNORA14A, SNORA14B,
SNORA15, SNORA16A, SNORA16B, SNORA17A, SNORA17B, SNORA18, SNORA19, SNORA20, SNORA21, SNORA23, SNORA26, SNORA27, SNORA29, SNORA2A, SNORA2B, SNORA2C, SNORA30, SNORA33, SNORA36A, SNORA38, SNORA4, SNORA40, SNORA41, SNORA44, SNORA48,
SNORA50A, SNORA50C, SNORA51, SNORA52, SNORA53, SNORA54, SNORA55, SNORA56, SNORA57, SNORA5A, SNORA5B, SNORA5C, SNORA6, SNORA61, SNORA62, SNORA63, SNORA64, SNORA65, SNORA66, SNORA67, SNORA68, SNORA70, SNORA70G, SNORA71A, SNORA71B,
SNORA71C, SNORA71D, SNORA71E, SNORA72, SNORA74A, SNORA75, SNORA78, SNORA7A, SNORA8, SNORA80A, SNORA80B, SNORA80E, SNORA81, SNORA84, SNORC, SNORD10, SNORD100, SNORD102, SNORD103A, SNORD103B, SNORD103C, SNORD104, SNORD105, SNORD105B, SNORD11,
SNORD110, SNORD111, SNORD116-1, SNORD116-10, SNORD116-12, SNORD116-13, SNORD116-14, SNORD116-15, SNORD116-16, SNORD116-17, SNORD116-18, SNORD116-19, SNORD116-2, SNORD116-20, SNORD116-21, SNORD116-22, SNORD116-23, SNORD116-25, SNORD116-26, SNORD116-3, SNORD116-4, SNORD116-5, SNORD116-6, SNORD116-7, SNORD116-8,
SNORD116-9, SNORD119, SNORD11B, SNORD121B, SNORD126, SNORD138, SNORD139, SNORD15A, SNORD15B, SNORD16, SNORD17, SNORD18A, SNORD18B, SNORD18C, SNORD19, SNORD19B, SNORD1A, SNORD1B, SNORD1C, SNORD20, SNORD21, SNORD22, SNORD23, SNORD24, SNORD25,
SNORD26, SNORD27, SNORD28, SNORD29, SNORD30, SNORD31, SNORD32A, SNORD33, SNORD34, SNORD35A, SNORD35B, SNORD36A, SNORD36B, SNORD36C, SNORD37, SNORD38A, SNORD38B, SNORD41, SNORD42A, SNORD42B, SNORD43, SNORD44, SNORD45A, SNORD45B, SNORD45C,
SNORD46, SNORD47, SNORD48, SNORD49A, SNORD49B, SNORD4A, SNORD4B, SNORD5, SNORD50A, SNORD50B, SNORD51, SNORD52, SNORD54, SNORD55, SNORD56, SNORD57, SNORD58A, SNORD58B, SNORD58C, SNORD59A, SNORD60, SNORD61, SNORD62A, SNORD62B, SNORD63,
SNORD64, SNORD65, SNORD66, SNORD67, SNORD68, SNORD69, SNORD70, SNORD71, SNORD73A, SNORD74, SNORD75, SNORD76, SNORD77, SNORD80, SNORD81, SNORD83A, SNORD83B, SNORD86, SNORD87, SNORD88A, SNORD88B, SNORD88C, SNORD89, SNORD91A, SNORD92,
SNORD93, SNORD94, SNORD97, SNORD99, SNRNP200, SNRNP35, SNRNP40, SNRNP48, SNRNP70, SNRPA, SNRPA1, SNRPB, SNRPB2, SNRPC, SNRPD1, SNRPD2, SNRPD3, SNRPE, SNRPF, SNRPG, SNTA1, SNTB1, SNTB2, SNURF, SNW1,
SNX1, SNX13, SNX14, SNX17, SNX18, SNX2, SNX21, SNX22, SNX24, SNX27, SNX29, SNX30, SNX5, SNX6, SNX9, SOCS1, SOCS4, SOCS5, SOCS6, SOCS7, SOD1, SOD2, SON, SORL1, SORT1,
SOS1, SOS2, SOWAHA, SOWAHC, SOX12, SOX13, SOX15, SOX9, SP2, SP3, SP4, SP5, SPA17, SPACA5, SPAG4, SPAG5, SPAG5-AS1, SPAG7, SPAG9, SPATA13, SPATA18, SPATA2, SPATA25, SPATA2L, SPATA31G1,
SPATA32, SPATA6L, SPATC1L, SPATS2, SPATS2L, SPCS1, SPCS2, SPCS3, SPDYA, SPEF1, SPEN, SPEN-AS1, SPG11, SPG7, SPHK1, SPHK2, SPIN3, SPIRE2, SPMIP4, SPNS1, SPOCK2, SPON2, SPOPL, SPOUT1, SPPL2A,
SPPL2B, SPRED1, SPRED2, SPRED3, SPRING1, SPRTN, SPRY1, SPRY2, SPRY4, SPRYD3, SPRYD4, SPSB1, SPSB2, SPSB3, SPTAN1, SPTBN4, SPTLC1, SPTSSA, SPTY2D1, SQLE, SQSTM1, SRA1, SRCAP, SRCIN1, SRD5A1,
SREBF1, SREBF2, SREK1, SRF, SRGAP1, SRP14, SRP19, SRP54, SRP72, SRP9, SRPK1, SRPK3, SRPRB, SRR, SRRD, SRRM1, SRRM2, SRRM5, SRRT, SRSF1, SRSF10, SRSF11, SRSF4, SRSF7, SRSF9,
SRXN1, SS18, SS18L1, SS18L2, SSB, SSBP1, SSC4D, SSC5D, SSH1, SSH3, SSNA1, SSR1, SSR2, SSR3, SSR4P1, SSU72, SSUH2, ST13, ST20, ST20-AS1, ST20-MTHFS, ST3GAL1, ST3GAL3, ST7, ST7-AS1,
ST7-OT4, ST7L, STAB1, STAG1, STAG2, STAG3L2, STAG3L4, STAM, STAM2, STAMBP, STAMBPL1, STAP2, STAR, STARD10, STARD3NL, STARD4, STARD5, STARD7, STAT1, STAT3, STAT6, STAU1, STBD1, STC2, STIL,
STIM2, STIP1, STK11IP, STK16, STK17A, STK17B, STK24, STK26, STK35, STK38L, STK40, STKLD1, STMN1, STMP1, STN1, STOM, STOML2, STRA13, STRADA, STRADB, STRAP, STRIP2, STRN, STRN3, STT3A,
STT3B, STUB1, STX10, STX12, STX16, STX16-NPEPL1, STX17, STX18, STX3, STX4, STX5, STXBP2, STXBP3, STXBP4, STYX, STYXL1, SUB1, SUCLA2, SUCLG2, SUCO, SUDS3, SUFU, SUGCT, SUGP2, SUGT1,
SUGT1P3, SULT1A2, SULT2A1, SUMF2, SUMO2, SUMO3, SUN1, SUN2, SUOX, SUPT16H, SUPT20H, SUPT3H, SUPT4H1, SUPT5H, SUPT6H, SUPT7L, SUPV3L1, SURF1, SURF2, SURF4, SURF6, SUSD1, SUSD2, SUV39H1, SUV39H2,
SVBP, SVIP, SWI5, SWSAP1, SWT1, SYAP1, SYCE1L, SYCE2, SYCP3, SYDE2, SYF2, SYMPK, SYNCRIP, SYNE3, SYNE4, SYNGR2, SYNGR3, SYNGR4, SYNJ2, SYNRG, SYP, SYPL1, SYS1, SYS1-DBNDD2, SYT15,
SYT5, SYVN1, SZRD1, SZT2, TACC3, TACO1, TADA1, TADA2A, TADA2B, TADA3, TAF1, TAF10, TAF11, TAF12, TAF13, TAF15, TAF1B, TAF1C, TAF2, TAF3, TAF4, TAF5L, TAF7, TAF8, TAF9,
TAF9B, TAGLN, TAGLN2, TANGO2, TANGO6, TAOK1, TAOK2, TAOK3, TAPBPL, TAPT1, TARBP1, TARBP2, TARDBP, TARS1, TAS1R3, TAS2R19, TASOR, TASOR2, TATDN1, TATDN3, TAX1BP1, TAX1BP3, TBC1D13, TBC1D14, TBC1D16,
TBC1D17, TBC1D2, TBC1D22A, TBC1D22B, TBC1D25, TBC1D32, TBC1D5, TBC1D7, TBC1D8, TBC1D9, TBCA, TBCC, TBCCD1, TBCD, TBCE, TBCK, TBK1, TBL1X, TBL2, TBL3, TBP, TBPL1, TBX3, TBXAS1, TCAF1,
TCAIM, TCAP, TCEA1, TCEA3, TCEAL1, TCEANC, TCERG1, TCF12, TCF25, TCF7, TCF7L2, TCIM, TCIRG1, TCP1, TCP11L1, TCP11L2, TCTA, TCTN3, TDG, TDP1, TDP2, TDRD3, TDRP, TEAD1, TEAD3,
TEAD4, TECPR1, TECR, TEDC1, TEDC2, TEF, TEFM, TEKT4P2, TEKTIP1, TELO2, TEN1, TEN1-CDK3, TENT2, TENT4A, TENT4B, TENT5A, TENT5B, TEP1, TEPSIN, TERB1, TERF1, TERF2, TERF2IP, TESK1, TEX2,
TEX22, TEX264, TEX29, TEX38, TF, TFAM, TFAP4, TFB1M, TFB2M, TFDP2, TFE3, TFG, TFIP11, TFPT, TFRC, TGDS, TGFB1, TGFBI, TGFBR2, TGIF2, TGIF2-RAB5IF, TGM1, TGOLN2, TGS1, THADA,
THAP1, THAP10, THAP11, THAP2, THAP3, THAP4, THAP5, THAP6, THAP7, THAP7-AS1, THAP8, THAP9, THBS1, THBS3, THEM4, THEM6, THG1L, THNSL1, THOC1, THOC5, THOC6, THPO, THRAP3, THRB, THSD1P1,
THUMPD1, THUMPD2, THUMPD3, TIA1, TIAL1, TICAM2, TIGD1, TIGD2, TIGD4, TIGD5, TIGD6, TIMCC, TIMM10B, TIMM13, TIMM17A, TIMM17B, TIMM21, TIMM22, TIMM29, TIMM44, TIMM50, TIMM8B, TIMM9, TIMMDC1, TIMP3,
TINAGL1, TINF2, TIPARP, TIPARP-AS1, TIPE1, TIPRL, TIRAP, TJAP1, TJP1, TJP2, TK1, TK2, TKFC, TLCD1, TLCD3A, TLCD4-RWDD3, TLE1, TLE3, TLE4, TLL2, TLN1, TLNRD1, TM2D1, TM2D2, TM4SF1,
TM6SF2, TM7SF2, TM9SF1, TM9SF3, TMA16, TMA7, TMBIM1, TMBIM4, TMBIM6, TMC7, TMCO6, TMED1, TMED10, TMED2, TMED4, TMED5, TMED6, TMED7, TMED7-TICAM2, TMED9, TMEM101, TMEM106A, TMEM106B, TMEM11, TMEM115,
TMEM116, TMEM117, TMEM120A, TMEM120B, TMEM123, TMEM126A, TMEM126B, TMEM127, TMEM128, TMEM129, TMEM131, TMEM134, TMEM135, TMEM138, TMEM139, TMEM140, TMEM143, TMEM14B, TMEM14C, TMEM150A, TMEM161A, TMEM161B, TMEM165, TMEM167A, TMEM167B,
TMEM168, TMEM169, TMEM170A, TMEM175, TMEM177, TMEM179B, TMEM18, TMEM181, TMEM183A, TMEM183BP, TMEM184A, TMEM184C, TMEM186, TMEM187, TMEM191B, TMEM192, TMEM198, TMEM198B, TMEM201, TMEM203, TMEM208, TMEM214, TMEM216, TMEM217, TMEM219,
TMEM222, TMEM223, TMEM230, TMEM234, TMEM238, TMEM240, TMEM242, TMEM243, TMEM25, TMEM250, TMEM253, TMEM256, TMEM256-PLSCR3, TMEM258, TMEM259, TMEM260, TMEM263, TMEM267, TMEM33, TMEM35B, TMEM37, TMEM38A, TMEM39A, TMEM39B, TMEM41A,
TMEM41B, TMEM42, TMEM50B, TMEM51, TMEM51-AS1, TMEM53, TMEM60, TMEM63B, TMEM64, TMEM68, TMEM69, TMEM72-AS1, TMEM74B, TMEM79, TMEM80, TMEM81, TMEM86B, TMEM87A, TMEM87B, TMEM88, TMEM91, TMEM9B, TMF1, TMOD3, TMSB10,
TMTC4, TMUB2, TMX1, TMX2, TMX2-CTNND1, TMX4, TNFAIP1, TNFAIP3, TNFAIP8, TNFRSF10A, TNFRSF10A-DT, TNFRSF10B, TNFRSF10D, TNFRSF11A, TNFRSF13C, TNFRSF19, TNFRSF1A, TNFRSF21, TNFRSF25, TNFRSF6B, TNFSF14, TNFSF9, TNIP1, TNIP2, TNKS,
TNKS2, TNNT2, TNPO1, TNPO2, TNPO3, TNRC18, TNS3, TOB1, TOB2, TOB2P1, TOE1, TOGARAM1, TOM1, TOMM20, TOMM20L, TOMM22, TOMM34, TOMM40, TOMM40L, TOMM5, TOMM6, TOMM7, TOMM70, TOP1, TOP2B,
TOP3A, TOP3B, TOPORS, TOR1A, TOR1AIP1, TOR1AIP2, TOR1B, TOR3A, TOR4A, TOX4, TP53, TP53AIP1, TP53BP1, TP53BP2, TP53I3, TP53INP1, TP53TG1, TP53TG5, TPCN1, TPD52, TPD52L2, TPGS2, TPI1, TPI1P2, TPK1,
TPMT, TPP2, TPR, TPRA1, TPRKB, TPRN, TPST1, TPT1, TPX2, TRA2A, TRA2B, TRAF2, TRAF3IP2-AS1, TRAF5, TRAF6, TRAF7, TRAFD1, TRAK2, TRAM1, TRAM2, TRAP1, TRAPPC10, TRAPPC11, TRAPPC12, TRAPPC14,
TRAPPC2, TRAPPC2B, TRAPPC2L, TRAPPC3, TRAPPC4, TRAPPC6A, TRAPPC6B, TRAPPC8, TRDMT1, TREX1, TRIAP1, TRIB1, TRIM11, TRIM13, TRIM14, TRIM24, TRIM25, TRIM3, TRIM33, TRIM37, TRIM4, TRIM44, TRIM45, TRIM47, TRIM65,
TRIM71, TRIM8, TRIP11, TRIP12, TRIP13, TRIQK, TRIR, TRMO, TRMT1, TRMT10A, TRMT10C, TRMT11, TRMT112, TRMT1L, TRMT2A, TRMT44, TRMT5, TRMT6, TRMT61A, TRMT61B, TRMU, TRNAU1AP, TRNP1, TRNT1, TRPC1,
TRPC4AP, TRPM7, TRPT1, TRPV1, TRRAP, TRUB2, TSACC, TSC1, TSC22D1, TSC22D2, TSEN15, TSEN34, TSFM, TSG101, TSGA10, TSHZ1, TSKU, TSLIG1, TSLIG2, TSLIG3A, TSLIG3B, TSNARE1, TSNAX, TSNAX-DISC1, TSNAXIP1,
TSPAN3, TSPAN31, TSPAN4, TSPAN7, TSPEAR-AS2, TSPYL1, TSPYL2, TSPYL3, TSR1, TSR2, TSR3, TSSC4, TSSK3, TSSK6, TST, TSTD2, TTBK2, TTC14, TTC17, TTC19, TTC21A, TTC21B, TTC27, TTC28-AS1, TTC3,
TTC31, TTC32, TTC33, TTC36, TTC38, TTC39A, TTC39B, TTC4, TTC41P, TTC5, TTC8, TTC9B, TTC9C, TTF2, TTI1, TTI2, TTLL11, TTLL12, TTLL13, TTLL3, TTLL4, TTLL5, TTPAL, TTR, TTYH3,
TUBA1B, TUBA1C, TUBB1, TUBB2A, TUBB3, TUBB4B, TUBD1, TUBG1, TUBGCP3, TUBGCP4, TUBGCP6, TUFM, TUFT1, TUG1, TULP3, TUSC2, TUT1, TUT4, TUT7, TVP23B, TVP23C, TVP23C-CDRT4, TWF1, TWNK, TXLNA,
TXLNG, TXLNGY, TXN, TXN2, TXNDC11, TXNDC12, TXNDC15, TXNDC16, TXNDC17, TXNDC5, TXNDC9, TXNL1, TXNL4A, TXNL4B, TXNRD3, TYK2, TYMP, TYMS, TYMSOS, TYSND1, TYW1, TYW1B, TYW3, TYW5, U2AF1,
U2AF1L4, U2AF2, U2SURP, UAP1, UBA2, UBA3, UBA52, UBA6, UBAC2, UBAC2-AS1, UBALD1, UBALD2, UBAP1, UBAP2, UBAP2L, UBB, UBC, UBE2A, UBE2B, UBE2C, UBE2D1, UBE2D2, UBE2D3, UBE2D4, UBE2F,
UBE2F-SCLY, UBE2G1, UBE2G2, UBE2H, UBE2I, UBE2J1, UBE2J2, UBE2K, UBE2L3, UBE2N, UBE2O, UBE2R2, UBE2S, UBE2V2, UBE2W, UBE3A, UBE3C, UBE4A, UBE4B, UBFD1, UBIAD1, UBL3, UBL5, UBL7, UBN1,
UBOX5, UBP1, UBQLN1, UBQLN4, UBR2, UBR4, UBR5, UBR7, UBTD1, UBXN2A, UBXN4, UBXN8, UCHL5, UCK2, UCKL1, UCKL1-AS1, UCN, UFC1, UFL1, UFM1, UFSP1, UGDH, UGGT1, UGGT2, UGP2,
UGT2A3, UGT2B4, UIMC1, ULK1, ULK3, UMPS, UNC119B, UNC13B, UNC13D, UNC45A, UNC50, UNC79, UNK, UPF2, UPF3B, UPK3B, UPP1, UQCC2, UQCC5, UQCC6, UQCR11, UQCRB, UQCRC2, UQCRFS1, UQCRH,
UQCRQ, URB1, URB1-DT, URB2, URGCP, URGCP-MRPS24, URM1, UROD, UROS, USB1, USE1, USF1, USF2, USO1, USP1, USP10, USP11, USP14, USP15, USP16, USP18, USP19, USP21, USP22, USP25,
USP28, USP3, USP30, USP31, USP32, USP34, USP35, USP36, USP37, USP38, USP39, USP4, USP40, USP42, USP45, USP46, USP47, USP48, USP5, USP50, USP53, USP7, USP8, USP9X, USPL1,
UTP11, UTP15, UTP18, UTP23, UTP3, UTP4, UVRAG, UVSSA, UXT, VAC14, VAMP1, VAMP2, VAMP3, VAMP4, VAMP5, VANGL1, VAPA, VAPB, VASN, VASP, VAT1, VAV2, VCF1, VCL, VCP,
VCPIP1, VCPKMT, VDAC1, VDAC2, VDAC3, VEGFA, VEZF1, VEZT, VHL, VIL1, VIPAS39, VIRMA, VKORC1, VMA12, VMA21, VMA22, VMAC, VMP1, VPS13A, VPS13B, VPS13D, VPS18, VPS25, VPS26A, VPS26B,
VPS26C, VPS28, VPS29, VPS33B, VPS35L, VPS36, VPS37A, VPS37B, VPS37C, VPS37D, VPS39, VPS45, VPS4A, VPS4B, VPS53, VPS72, VPS9D1, VRK2, VSIG10, VSIG10L, VSNL1, VTI1A, VTI1B, VTN, VTRNA1-1,
VWA8, VWCE, WAC, WARS1, WARS2, WASF2, WASHC2A, WASHC3, WASHC4, WASL, WBP1, WBP11, WBP1L, WBP2, WBP4, WDCP, WDFY1, WDFY2, WDFY3, WDFY3-AS2, WDHD1, WDPCP, WDR1, WDR11, WDR12,
WDR13, WDR18, WDR20, WDR24, WDR25, WDR26, WDR27, WDR3, WDR33, WDR36, WDR37, WDR4, WDR41, WDR43, WDR45, WDR45B, WDR47, WDR48, WDR53, WDR54, WDR55, WDR59, WDR5B, WDR6, WDR62,
WDR73, WDR74, WDR75, WDR81, WDR82, WDR83, WDR83OS, WDR87, WDR89, WDR90, WDR91, WDR97, WDSUB1, WEE1, WFS1, WHAMM, WIPI1, WNK1, WNK4, WNT11, WNT2B, WRAP53, WRNIP1, WSB1, WTAP,
WTIP, WWC2, WWC2-AS2, WWOX, WWP1, WWTR1-AS1, XAB2, XBP1, XG, XGY2, XIAP, XKR9, XPA, XPC, XPNPEP1, XPNPEP3, XPO1, XPO4, XPO5, XPO6, XPO7, XPOT, XPR1, XRCC2, XRCC3,
XRCC4, XRCC5, XRCC6, XRN1, XRN2, XRRA1, XTBD1, XXYLT1, XYLB, XYLT2, YAE1, YAP1, YARS1, YBEY, YBX1, YDJC, YEATS4, YES1, YIF1A, YIPF2, YIPF3, YIPF4, YIPF5, YIPF6, YJEFN3,
YJU2, YJU2B, YKT6, YLPM1, YME1L1, YPEL5, YRDC, YTHDC1, YTHDC2, YTHDF1, YTHDF2, YTHDF3, YWHAB, YWHAE, YWHAG, YWHAH, YWHAH-AS1, YWHAQ, YWHAZ, YY1, YY1AP1, ZACN, ZBED1, ZBED10P, ZBED3,
ZBED4, ZBED5, ZBED6, ZBTB1, ZBTB10, ZBTB11, ZBTB14, ZBTB2, ZBTB20, ZBTB21, ZBTB25, ZBTB26, ZBTB3, ZBTB33, ZBTB35, ZBTB37, ZBTB4, ZBTB40, ZBTB43, ZBTB48, ZBTB49, ZBTB5, ZBTB6, ZBTB7B, ZC2HC1B,
ZC2HC1C, ZC3H10, ZC3H11A, ZC3H12A, ZC3H12C, ZC3H12D, ZC3H13, ZC3H14, ZC3H15, ZC3H18, ZC3H3, ZC3H4, ZC3H6, ZC3H7A, ZC3H8, ZC3HC1, ZC4H2, ZCCHC14, ZCCHC17, ZCCHC2, ZCCHC3, ZCCHC4, ZCCHC7, ZCCHC8, ZCCHC9,
ZCRB1, ZCWPW1, ZDHHC11, ZDHHC12, ZDHHC14, ZDHHC16, ZDHHC17, ZDHHC20, ZDHHC24, ZDHHC4, ZDHHC5, ZDHHC6, ZDHHC7, ZDHHC8, ZEB1, ZEB1-AS1, ZER1, ZFAND1, ZFAND2A, ZFAND2B, ZFAND3, ZFAND5, ZFAND6, ZFAT, ZFC3H1,
ZFHX2, ZFP1, ZFP30, ZFP36, ZFP36L1, ZFP36L2, ZFP69, ZFP91, ZFP91-CNTF, ZFPL1, ZFPM1, ZFR, ZFX, ZFY, ZFYVE16, ZFYVE21, ZFYVE27, ZGPAT, ZGRF1, ZHX1, ZHX1-C8orf76, ZHX2, ZIM2, ZKSCAN1, ZKSCAN2,
ZKSCAN3, ZKSCAN4, ZKSCAN5, ZMAT2, ZMIZ1, ZMIZ2, ZMPSTE24, ZMYM2, ZMYM4, ZMYM5, ZMYM6, ZMYND11, ZMYND12, ZNF100, ZNF101, ZNF112, ZNF12, ZNF121, ZNF133, ZNF134, ZNF136, ZNF138, ZNF14, ZNF142, ZNF143,
ZNF146, ZNF148, ZNF160, ZNF165, ZNF17, ZNF174, ZNF18, ZNF180, ZNF181, ZNF182, ZNF184, ZNF189, ZNF195, ZNF2, ZNF20, ZNF200, ZNF202, ZNF205, ZNF207, ZNF211, ZNF213, ZNF217, ZNF219, ZNF22, ZNF22-AS1,
ZNF225, ZNF226, ZNF23, ZNF233, ZNF236, ZNF24, ZNF248, ZNF251, ZNF253, ZNF256, ZNF260, ZNF263, ZNF264, ZNF267, ZNF271P, ZNF274, ZNF276, ZNF277, ZNF280C, ZNF281, ZNF282, ZNF284, ZNF292, ZNF3, ZNF317,
ZNF319, ZNF32, ZNF321P, ZNF324, ZNF326, ZNF333, ZNF335, ZNF337, ZNF33A, ZNF33B, ZNF354A, ZNF362, ZNF367, ZNF382, ZNF384, ZNF394, ZNF397, ZNF398, ZNF408, ZNF41, ZNF410, ZNF414, ZNF417, ZNF425, ZNF426,
ZNF428, ZNF429, ZNF43, ZNF430, ZNF432, ZNF436, ZNF436-AS1, ZNF438, ZNF44, ZNF440, ZNF441, ZNF442, ZNF443, ZNF444, ZNF445, ZNF446, ZNF449, ZNF451, ZNF460, ZNF461, ZNF480, ZNF483, ZNF487, ZNF490, ZNF493,
ZNF496, ZNF497, ZNF500, ZNF503, ZNF503-AS2, ZNF507, ZNF510, ZNF512B, ZNF513, ZNF516, ZNF518A, ZNF524, ZNF526, ZNF527, ZNF528, ZNF529, ZNF543, ZNF547, ZNF548, ZNF551, ZNF552, ZNF554, ZNF555, ZNF556, ZNF557,
ZNF562, ZNF563, ZNF564, ZNF565, ZNF566, ZNF569, ZNF57, ZNF570, ZNF572, ZNF573, ZNF574, ZNF576, ZNF580, ZNF581, ZNF584, ZNF587, ZNF592, ZNF593, ZNF594, ZNF597, ZNF598, ZNF606, ZNF607, ZNF610, ZNF614,
ZNF615, ZNF616, ZNF619, ZNF620, ZNF621, ZNF622, ZNF623, ZNF624, ZNF627, ZNF628, ZNF629, ZNF638, ZNF644, ZNF646, ZNF649, ZNF652, ZNF653, ZNF655, ZNF660, ZNF664, ZNF664-RFLNA, ZNF668, ZNF669, ZNF670, ZNF670-ZNF695,
ZNF674, ZNF675, ZNF678, ZNF682, ZNF684, ZNF687, ZNF688, ZNF689, ZNF696, ZNF701, ZNF703, ZNF706, ZNF708, ZNF709, ZNF710, ZNF714, ZNF721, ZNF724, ZNF737, ZNF746, ZNF747, ZNF749, ZNF76, ZNF761, ZNF764,
ZNF766, ZNF767P, ZNF768, ZNF770, ZNF771, ZNF773, ZNF775, ZNF776, ZNF778, ZNF780A, ZNF780B, ZNF782, ZNF784, ZNF786, ZNF787, ZNF789, ZNF79, ZNF791, ZNF799, ZNF8, ZNF800, ZNF808, ZNF813, ZNF816, ZNF816-ZNF321P,
ZNF823, ZNF830, ZNF837, ZNF839, ZNF841, ZNF843, ZNF844, ZNF846, ZNF862, ZNF875, ZNF878, ZNF91, ZNF92, ZNF93, ZNG1C, ZNG1E, ZNHIT1, ZNHIT2, ZNHIT3, ZNHIT6, ZNRF2, ZP1, ZP3, ZPR1, ZRANB1,
ZRANB2, ZRANB2-AS1, ZRANB3, ZSCAN12P1, ZSCAN16, ZSCAN2, ZSCAN21, ZSCAN22, ZSCAN25, ZSCAN29, ZSCAN30, ZSCAN31, ZSCAN32, ZSWIM1, ZSWIM6, ZSWIM7, ZSWIM8, ZXDC, ZYG11B, ZYX, ZZEF1, ZZZ3

Set: POLR2AphosphoS2_HepG2_hg19_1
